microRNA set: PTPRB
Species: Homo sapiens
Database: miEAA, NPInter mature

microRNAs (7):
- hsa-miR-15b-5p
- hsa-miR-16-1-3p
- hsa-miR-195-3p
- hsa-miR-372-3p
- hsa-miR-424-5p
- hsa-miR-497-3p
- hsa-miR-503-3p
